muscle cell of abdominal 1 ventral longitudinal muscle 1
Drosophila melanogaster, Alliance of Genome Resources curated wild-type expression

Any muscle cell (FBbt:00005074) that is part of some abdominal 1 ventral longitudinal muscle 1 (FBbt:00058473).

Identifier: FBbt:00000651
Synonyms: A1 VL1 cell
Parent terms: is a muscle cell of A1-7 ventral longitudinal muscle 1; is a abdominal 1 ventral longitudinal muscle cell; part of abdominal 1 ventral longitudinal muscle 1

Genes expressed here (1):
- nau (nautilus): (embryonic stage 15, immunohistochemistry) PMID:1902570; (embryonic stage 17, in situ reporter) PMID:1902570; 6 more
